Organism: Homo sapiens
Source: Enrichr library DisGeNET
Set type: genes associated with a disease
Resource: https://www.disgenet.org

Genes (27):
- CFTR (CF transmembrane conductance regulator)
- SFTPB (surfactant protein B)
- FEV (FEV transcription factor, ETS family member)
- CCNO (cyclin O)
- CHRNA3 (cholinergic receptor nicotinic alpha 3 subunit)
- MUC5AC (mucin 5AC, oligomeric mucus/gel-forming)
- FOXF1 (forkhead box F1)
- CX3CR1 (C-X3-C motif chemokine receptor 1)
- SERPINA3 (serpin family A member 3)
- SFTPC (surfactant protein C)
- GLA (galactosidase alpha)
- GCG (glucagon)
- CX3CL1 (C-X3-C motif chemokine ligand 1)
- CAT (catalase)
- SFTPA2 (surfactant protein A2)
- MUC5B (mucin 5B, oligomeric mucus/gel-forming)
- LTC4S (leukotriene C4 synthase)
- FLNA (filamin A)
- SERPINA1 (serpin family A member 1)
- SFTPA1 (surfactant protein A1)
- A2M (alpha-2-macroglobulin)
- CXCR3 (C-X-C motif chemokine receptor 3)
- SCNN1B (sodium channel epithelial 1 subunit beta)
- GLP1R (glucagon like peptide 1 receptor)
- COPD (Pulmonary disease, chronic obstructive, severe early-onset)
- NR3C1 (nuclear receptor subfamily 3 group C member 1)
- MMP1 (matrix metallopeptidase 1)

Gene list: Lung Diseases, Obstructive
